Organism: Homo sapiens
Source: DoRothEA
Confidence scale: A (highest, curated) to E (lowest, predicted from motifs or co-expression)

Confidence A, negative mode of regulation (10):
AR, COL2A1, FAS, FCER2, HSD11B2, IL6, MYB, PTGS2, RELA, WNT4

Confidence A, positive mode of regulation (114):
EP300, BCL2, APOA1, CAT, CACNA1H, SYN1, TIMP2, FOSL1, POR, MMP14, ELK1, IL2, TFPI2, RBL2, LTB, BCAR1, HIF1A, SOS1, PCSK2, CD9, GDF15, SERPINE1, CHRNA7, ANGPTL4, SLC9A3,
FASLG, TPO, CTNNB1, SPRY1, CD28, TGFBR2, WT1, IL3, LDLR, SLC1A4, ABCB1, DMRT1, CD44, JUN, NFKB1, PTP4A1, PPARG, ATP2A2, TMPO, PTEN, MYC, ABCA2, TP53, FASN, IFNG,
CDH13, TOE1, STIM1, NAB2, EAPP, FLT1, IGF2, HYAL1, TIMP3, SYN2, GGPS1, LMTK2, PDGFC, PLAU, VEGFA, GDNF, TH, TBXA2R, TNF, BAX, IMPDH2, VAMP2, FN1, CDK5R1, PSEN2,
CHGA, THBS1, PTGES, LHB, TCF4, PLAUR, F3, AREG, CRABP2, CEBPB, FGF2, APEX1, SOD1, UBE2S, ALOX5, IL2RB, KCNH8, CYP2B6, CD19, SPP1, ACHE, TP73, PDGFB, CDK5, SLC5A5,
TGFB1, PDGFA, CDKN1A, ACE, ATF3, EGFR, STMN1, EPX, RET, AKR1B1, SLC4A2, CCND1, FGFR3, FGF13

Transcription factor: EGR1 (early growth response 1)
